# BCL10

Organism: Homo sapiens
Source: miEAA, miRTarBase mature

microRNAs (55):
- hsa-miR-100-5p
- hsa-miR-106a-5p
- hsa-miR-1229-5p
- hsa-miR-1273h-5p
- hsa-miR-1306-5p
- hsa-miR-149-3p
- hsa-miR-1827
- hsa-miR-1910-3p
- hsa-miR-197-5p
- hsa-miR-21-5p
- hsa-miR-2114-3p
- hsa-miR-2681-5p
- hsa-miR-298
- hsa-miR-30b-3p
- hsa-miR-30c-1-3p
- hsa-miR-30c-2-3p
- hsa-miR-3122
- hsa-miR-3132
- hsa-miR-33a-5p
- hsa-miR-340-5p
- hsa-miR-34a-5p
- hsa-miR-3612
- hsa-miR-3686
- hsa-miR-3689a-3p
- hsa-miR-3689b-3p
- hsa-miR-3689c
- hsa-miR-375-3p
- hsa-miR-383-3p
- hsa-miR-3913-5p
- hsa-miR-4455
- hsa-miR-450a-1-3p
- hsa-miR-455-3p
- hsa-miR-4668-5p
- hsa-miR-4717-5p
- hsa-miR-4728-5p
- hsa-miR-4738-3p
- hsa-miR-4743-5p
- hsa-miR-495-5p
- hsa-miR-574-5p
- hsa-miR-6499-3p
- hsa-miR-650
- hsa-miR-6511a-5p
- hsa-miR-6513-5p
- hsa-miR-6516-5p
- hsa-miR-6779-5p
- hsa-miR-6780a-5p
- hsa-miR-6785-5p
- hsa-miR-6788-5p
- hsa-miR-6799-5p
- hsa-miR-6823-3p
- hsa-miR-6861-5p
- hsa-miR-6871-5p
- hsa-miR-6883-5p
- hsa-miR-7106-5p
- hsa-miR-887-5p
